Organism: Rattus norvegicus
Source: miEAA, GO Annotations indirect mature

microRNAs (8):
rno-let-7d-3p, rno-miR-146a-5p, rno-miR-221-3p, rno-miR-222-3p, rno-miR-29a-3p, rno-miR-320-3p, rno-miR-34a-3p, rno-miR-378a-3p

microRNA set: adrenal gland development (GO:0030325)
